Gene set: GOBP_INTRACELLULAR_LIPID_TRANSPORT
Species: Homo sapiens
Database: MSigDB 2026.2.Hs, GO biological process
Description: intracellular lipid transport
Exact source: GO:0032365

Members (57):
- ABCD3 (ATP binding cassette subfamily D member 3)
- PLEKHA8 (pleckstrin homology domain containing A8)
- OSBPL1A (oxysterol binding protein like 1A)
- SCP2 (sterol carrier protein 2)
- VPS52 (VPS52 subunit of GARP complex)
- ANXA2 (annexin A2)
- DCTN1 (dynactin subunit 1)
- GRAMD1A (GRAM domain containing 1A)
- GRAMD1C (GRAM domain containing 1C)
- CPT1A (carnitine palmitoyltransferase 1A)
- NPC2 (NPC intracellular cholesterol transporter 2)
- PCSK9 (proprotein convertase subtilisin/kexin type 9)
- NPC1 (NPC intracellular cholesterol transporter 1)
- ARV1 (ARV1 fatty acid homeostasis modulator)
- GRAMD1B (GRAM domain containing 1B)
- RAB7A (RAB7A, member RAS oncogene family)
- MIR17 (microRNA 17)
- OSBP (oxysterol binding protein)
- ABCA1 (ATP binding cassette subfamily A member 1)
- LDLRAP1 (low density lipoprotein receptor adaptor protein 1)
- CPT1B (carnitine palmitoyltransferase 1B)
- ABCG1 (ATP binding cassette subfamily G member 1)
- CERT1 (ceramide transporter 1)
- MIR185 (microRNA 185)
- TPCN2 (two pore segment channel 2)
- VPS53 (VPS53 subunit of GARP complex)
- VPS54 (VPS54 subunit of GARP complex)
- SGPP1 (sphingosine-1-phosphate phosphatase 1)
- TMEM97 (transmembrane protein 97)
- SERAC1 (serine active site containing 1)
- FABP3 (fatty acid binding protein 3)
- ABCA12 (ATP binding cassette subfamily A member 12)
- LDLR (low density lipoprotein receptor)
- VPS4A (vacuolar protein sorting 4 homolog A)
- PIP4K2A (phosphatidylinositol-5-phosphate 4-kinase type 2 alpha)
- ARL8B (ARF like GTPase 8B)
- VPS51 (VPS51 subunit of GARP complex)
- STAR (steroidogenic acute regulatory protein)
- RILP (Rab interacting lysosomal protein)
- OSBPL2 (oxysterol binding protein like 2)
- SYT7 (synaptotagmin 7)
- TSPO2 (translocator protein 2)
- PLEKHA8P1 (pleckstrin homology domain containing A8 pseudogene 1)
- MIR27B (microRNA 27b)
- ABCD2 (ATP binding cassette subfamily D member 2)
- CPT2 (carnitine palmitoyltransferase 2)
- VAPA (VAMP associated protein A)
- ABCA2 (ATP binding cassette subfamily A member 2)
- SLC25A20 (solute carrier family 25 member 20)
- TMEM41B (transmembrane protein 41B)
- CES1 (carboxylesterase 1)
- ABCD4 (ATP binding cassette subfamily D member 4)
- THRSP (thyroid hormone responsive)
- ABCD1 (ATP binding cassette subfamily D member 1)
- RELCH (RAB11 binding and LisH domain, coiled-coil and HEAT repeat containing)
- NUS1 (NUS1 dehydrodolichyl diphosphate synthase subunit)
- STARD4 (StAR related lipid transfer domain containing 4)
